cyclin E2-CDK2 complex (GO:0097135)
Rattus norvegicus, miEAA, GO Annotations indirect mature

microRNAs (1):
- rno-miR-34a-5p
